# hormone producing pituitary cancer

Organism: Homo sapiens
Source: Harmonizome dataset DISEASES Text-mining Gene-Disease Association Evidence Scores
Set type: disease
Association: gene-disease associations from automated text-mining of biomedical literature
Measurement: association by text-mining

Genes (38):
- AIP (AHR interacting HSP90 co-chaperone)
- CDK2AP2 (cyclin dependent kinase 2 associated protein 2)
- PRKAR1A (protein kinase cAMP-dependent type I regulatory subunit alpha)
- GHRH (growth hormone releasing hormone)
- MEN1 (menin 1)
- SST (somatostatin)
- IGF1 (insulin like growth factor 1)
- ARG2 (arginase 2)
- GNAS (GNAS complex locus)
- RAB18 (RAB18, member RAS oncogene family)
- GNAI3 (G protein subunit alpha i3)
- SSTR2 (somatostatin receptor 2)
- PRL (prolactin)
- GNAI2 (G protein subunit alpha i2)
- VAMP1 (vesicle associated membrane protein 1)
- SSTR1 (somatostatin receptor 1)
- SSTR5 (somatostatin receptor 5)
- SSTR4 (somatostatin receptor 4)
- F10 (coagulation factor X)
- MAP9 (microtubule associated protein 9)
- SSTR3 (somatostatin receptor 3)
- SNAP23 (synaptosome associated protein 23)
- NSF (N-ethylmaleimide sensitive factor, vesicle fusing ATPase)
- DRD2 (dopamine receptor D2)
- ADCY2 (adenylate cyclase 2)
- CDKN1B (cyclin dependent kinase inhibitor 1B)
- CALM3 (calmodulin 3)
- CALM2 (calmodulin 2)
- CALM1 (calmodulin 1)
- ADCYAP1 (adenylate cyclase activating polypeptide 1)
- TRH (thyrotropin releasing hormone)
- SDHD (succinate dehydrogenase complex subunit D)
- SDHB (succinate dehydrogenase complex iron sulfur subunit B)
- PDE4A (phosphodiesterase 4A)
- TP53 (tumor protein p53)
- POMC (proopiomelanocortin)
- NGF (nerve growth factor)
- CALCA (calcitonin related polypeptide alpha)
